# positive regulation of establishment of Sertoli cell barrier

Organism: Rattus norvegicus
Source: Gene Ontology annotations
Aspect: biological process
Evidence codes: IMP mutant phenotype

Any process that activates or increases the frequency, rate or extent of establishment of Sertoli cell barrier.

Genes annotated directly (3):
- Cftr (CF transmembrane conductance regulator): involved in, IMP PMID:22777528
- Abcb1a (ATP binding cassette subfamily B member 1A): involved in, IMP PMID:28880272
- Gja1 (gap junction protein, alpha 1): involved in, IMP PMID:26678449

Identifier: GO:1904446
Synonyms: positive regulation of establishment of blood-testis barrier; positive regulation of establishment of BTB; positive regulation of establishment of SCB; up regulation of establishment of blood-testis barrier; up regulation of establishment of BTB; up regulation of establishment of SCB
Parent terms: is a positive regulation of cell development; is a regulation of establishment of Sertoli cell barrier; is a positive regulation of reproductive process
Regulates: positively regulates establishment of Sertoli cell barrier
